# central tolerance induction to self antigen

Organism: Macaca mulatta
Source: Gene Ontology annotations
Aspect: biological process
Evidence codes: IBA biological aspect of ancestor; IEA electronic annotation

Tolerance induction in the central lymphoid organs directed at self antigens.

Genes annotated directly (1):
- AIRE (autoimmune regulator): involved in, IBA; IEA

Identifier: GO:0002509
Parent terms: is a central tolerance induction; is a tolerance induction to self antigen
